# YEATS2 human tf ARCHS4 coexpression

Organism: Homo sapiens
Source: Enrichr library ARCHS4 TFs Coexp
Set type: genes whose expression correlates most with the named gene across public RNA-seq samples
Resource: http://amp.pharm.mssm.edu/archs4

Genes (299):
AARS1, ABCC1, ABL1, ACACA, ACIN1, AFDN, AGO2, AHCTF1, AMER1, ANAPC1, ANKFY1, ANKRD52, AP2B1, APP, ARHGAP35, ARHGEF7, ARID1A, ASXL1, ATN1, ATXN2L, BAZ2A, BCL2, BCR, BIRC6, BLTP2,
BTAF1, CABIN1, CAD, CALR, CAPRIN1, CARM1, CCAR2, CCR9, CDC42BPB, CDH24, CDK12, CELF1, CELSR3, CEP250, CHD3, CHD4, CHD8, CIT, CKAP5, CLASP1, CLEC16A, CNOT1, CPSF7, CSNK1E, CUL7,
DBN1, DDB1, DDX11, DDX17, DDX42, DHX9, DIDO1, DIP2B, DNAJC13, DOCK1, DOT1L, DST, DVL3, DYNC1H1, EEF2, EHMT2, EIF3B, EIF4B, EIF4G1, EP300, EP400, ESPL1, FAM168B, FANCA, FARP1,
FAT1, FBN3, FBXL19, FKBP10, FOXK1, FOXK2, FSCN1, FUS, GANAB, GATAD2A, GBF1, GCN1, GNB1, GOLGA2P7, GOLGA8A, GPATCH2L, GSE1, GTF2I, GTF3C1, HCFC1, HDLBP, HECTD1, HECTD4, HERC1, HERC2,
HERC2P2, HNRNPL, HNRNPU, HNRNPUL1, HS2ST1, HTT, HUWE1, HYOU1, ICE1, IGF2BP3, IKZF2, ILF3, INCENP, INPPL1, INTS1, INTS3, IPO5, IPO7, ITPR3, JRK, KDM1A, KDM3B, KDM5C, KHSRP, KIFC1,
KIRREL1, KMT2D, KPNB1, KSR1, LAMC1, LARP1, LDB1, LLGL1, LMNB1, LMNB2, LRBA, LRPPRC, LSM14B, MACF1, MAP4K4, MAST2, MCM3AP, MED12, MEGF8, MEX3C, MGAT5, MICAL3, MKI67, MPRIP, MSI2,
MTA1, MTA2, MTCL2, MTHFD1L, MTOR, MYCBP2, MYH10, NACC1, NAV2, NCAPD2, NCOR2, NEMP1, NEURL4, NONO, NOP9, NR2C2, NSD1, NSD2, NUFIP2, NUMA1, NUP153, NUP188, NUP205, NUP210, NYNRIN,
OBSL1, OGT, OPA1, PANK3, PDCD11, PDS5A, PIEZO2, PIKFYVE, PIP5K1A, PKD1P1, PKD1P6, PLCG1, PLXNA1, POLE, POLR1A, POM121, PRKDC, PRPF8, PRR12, PRRC2A, PRRC2B, PSMD3, PTBP1, PTK7, PTPN11,
PTPRS, QSOX2, RAD23B, RAI1, RALGAPB, RBM12, RBM12B, RCC2, RCOR2, RIC1, RNF169, ROBO1, RP11-1212A22.1, RP11-958N24.1, RPTOR, SACS, SBF1, SCRIB, SEC16A, SELENOI, SELENON, SENP3, SETD5, SF3B3, SFPQ,
SMARCA4, SMARCC1, SMARCC2, SMARCD1, SMG1, SMG1P1, SMG1P3, SMG5, SMG6, SMG7, SMPD4, SND1, SNRNP200, SOCS7, SPEN, SPINDOC, SPTAN1, SPTBN1, SRCAP, SREBF2, SRRM2, SRSF1, STARD9, STRN, STRN4,
SUGP2, SUPT6H, SYMPK, SYNGAP1, TAF15, TAOK1, TAOK2, TASOR2, TBC1D16, TCF20, TCF3, TET3, TICRR, TMEM94, TNPO1, TNPO2, TOPBP1, TRAF7, TRIM28, TRIP12, TRRAP, TTF2, U2AF2, UBA1, UBAP2L,
UBE2E1, UBE3C, UBFD1, UBQLN1, UBR4, UBR5, UGGT1, URB1, USP34, USP5, VPS13D, WASH5P, WNK1, XPO1, XPO5, XPOT, YBX1, YLPM1, ZBTB12, ZC3H7B, ZMYM4, ZNF532, ZNF609, ZNF664
